uropod membrane
Mus musculus, Gene Ontology annotations

The portion of the plasma membrane surrounding a uropod.

Identifier: GO:0031259
Synonyms: uropodium membrane
Parent terms: is a cell projection membrane; is a cell trailing edge membrane; part of uropod
Aspect: cellular component
Evidence codes: IEA electronic annotation; ISO sequence orthology; ISS sequence or structural similarity

Genes annotated directly (2):
- Icam5 (intercellular adhesion molecule 5, telencephalin): located in, IEA; ISO
- Scimp (SLP adaptor and CSK interacting membrane protein): located in, ISS; IEA; ISO
